Providencia stuartii MRSN 2154: curated Gene Ontology annotations
Source: UniProt-GOA
Evidence codes: ISS sequence or structural similarity

phosphoenolpyruvate-glycerone phosphotransferase activity (molecular function, GO:0047324)
- dhaM (PEP-dependent dihydroxyacetone kinase, phosphoryl donor subunit DhaM): enables, ISS
